Organism: Homo sapiens
Source: Enrichr library Rummagene transcription factors
Set type: gene sets mined from supplementary tables of open-access papers
Resource: https://rummagene.com/

Genes (44):
BRINP3 CASP8 KEAP1 CDKN2A ZNG1B ATRX CAMKV FAT1 PADI2 TPTE TCF7L2 CDKN1A ARID2 PIK3CA FBXW7 TMED10 KRAS ZNG1A NOTCH1 ZNG1F RPL22 EGFR KDM6A ZNG1E CDKN1B
ZNF513 PTEN APC NF1 TP53 PPP2R1A TPTE2 ARID1A BCLAF1 ACVR2A PIK3R1 CSMD3 GATA3 IDH1 ZNG1C RB1 STK11 NRAS B2M

Gene set: PMC5630028-supp Gr.220533.117 Supplemental File S9 TCGA Mutation data.xlsx-SMGs In TP53 Mutant tumors-Unnamed 1 TP53
Study: PMC5630028
